gnaq
Homo sapiens, Harmonizome dataset GeneRIF Biological Term Annotations

guanine nucleotide binding protein (G protein), q polypeptide. This locus encodes a guanine nucleotide-binding protein. The encoded protein, an alpha subunit in the Gq class, couples a seven-transmembrane domain receptor to activation of phospolipase C-beta. Mutations at this locus have been associated with problems in platelet activation and aggregation. A related pseudogene exists on chromosome 2.[provided by RefSeq, Nov 2010] (NCBI Entrez Gene Database, 2776)

Set type: biological term
Association: gene-biological term associations from literature-supported statements describing functions of genes
Measurement: association by literature curation

Genes (8):
- AKT3 (AKT serine/threonine kinase 3)
- GNA11 (G protein subunit alpha 11)
- GNAQ (G protein subunit alpha q)
- HRAS (HRas proto-oncogene, GTPase)
- NRAS (NRAS proto-oncogene, GTPase)
- PIK3R1 (phosphoinositide-3-kinase regulatory subunit 1)
- SF3B1 (splicing factor 3b subunit 1)
- SOX10 (SRY-box transcription factor 10)
